Recurrent sinusitis
Homo sapiens, Human Phenotype Ontology gene annotations

A recurrent form of sinusitis.

Identifier: HP:0011108
Synonyms: Recurrent sinus infections; Sinusitis, recurrent
Parent terms: is a Sinusitis; is a Recurrent upper respiratory tract infections

Genes with this phenotype in their diseases (81):
- ACP5 (acid phosphatase 5, tartrate resistant): Spondyloenchondrodysplasia with immune dysregulation (OMIM:607944)
- ADA2 (adenosine deaminase 2): deficiency of adenosine deaminase 2 (OMIM:615688, 1/1)
- ALMS1 (ALMS1 centrosome and basal body associated protein): Alström syndrome (ORPHA:64, frequent)
- BRWD1 (bromodomain and WD repeat domain containing 1): ciliary dyskinesia, primary, 51 (OMIM:620438, 3/3)
- BTK (Bruton tyrosine kinase): Bruton-type agammaglobulinemia (OMIM:300755, 13/19)
- CD19 (CD19 molecule): immunodeficiency, common variable, 3 (OMIM:613493); immunodeficiency, common variable, 2 (OMIM:240500, 5/5)
- CFAP298 (cilia and flagella associated protein 298): primary ciliary dyskinesia 26 (OMIM:615500, 4/4)
- CFAP74 (cilia and flagella associated protein 74): ciliary dyskinesia, primary, 49, without situs inversus (OMIM:620197, 2/2)
- CFI (complement factor I): complement factor I deficiency (OMIM:610984, 1/3)
- COL5A1 (collagen type V alpha 1 chain): Ehlers-Danlos syndrome, classic type, 1 (OMIM:130000, 3/10)
- COL5A2 (collagen type V alpha 2 chain): Ehlers-Danlos syndrome, classic type, 2 (OMIM:130010, 2/6)
- CR2 (complement C3d receptor 2): immunodeficiency, common variable, 2 (OMIM:240500, 5/5)
- DNAAF1 (dynein axonemal assembly factor 1): primary ciliary dyskinesia 13 (OMIM:613193, 4/5)
- DNAAF11 (dynein axonemal assembly factor 11): primary ciliary dyskinesia 19 (OMIM:614935, 5/6)
- DNAAF2 (dynein axonemal assembly factor 2): primary ciliary dyskinesia 10 (OMIM:612518)
- DNAAF4 (dynein axonemal assembly factor 4): primary ciliary dyskinesia 25 (OMIM:615482, 7/12)
- DNAAF5 (dynein axonemal assembly factor 5): primary ciliary dyskinesia 18 (OMIM:614874, 8/9)
- DNAAF6 (dynein axonemal assembly factor 6): ciliary dyskinesia, primary, 36, X-linked (OMIM:300991, 2/2)
- DNAH5 (dynein axonemal heavy chain 5): primary ciliary dyskinesia 3 (OMIM:608644, 6/6)
- DNAI2 (dynein axonemal intermediate chain 2): primary ciliary dyskinesia 9 (OMIM:612444)
- DNAJB13 (DnaJ heat shock protein family (Hsp40) member B13): primary ciliary dyskinesia 34 (OMIM:617091, 3/3)
- DOCK8 (dedicator of cytokinesis 8): combined immunodeficiency due to DOCK8 deficiency (OMIM:243700, 8/11); Combined immunodeficiency due to DOCK8 deficiency (ORPHA:217390, very frequent)
- DRC2 (dynein regulatory complex subunit 2): primary ciliary dyskinesia 27 (OMIM:615504)
- FCGR3A (Fc gamma receptor IIIa): autosomal recessive primary immunodeficiency with defective spontaneous natural killer cell cytotoxicity (OMIM:615707, 1/1)
- GAS2L2 (growth arrest specific 2 like 2): ciliary dyskinesia, primary, 41 (OMIM:618449)
- HYDIN (HYDIN axonemal central pair apparatus protein): primary ciliary dyskinesia 5 (OMIM:608647, 9/9)
- ICOS (inducible T cell costimulator): immunodeficiency, common variable, 1 (OMIM:607594); immunodeficiency, common variable, 2 (OMIM:240500, 5/5)
- ICOSLG (inducible T cell costimulator ligand): immunodeficiency 119 (OMIM:620825, 1/1)
- IGHM (immunoglobulin heavy constant mu): autosomal recessive agammaglobulinemia 1 (OMIM:601495, 3/19)
- IKBKB (inhibitor of nuclear factor kappa B kinase subunit beta): immunodeficiency 15a (OMIM:618204, 2/4)
- IKBKG (inhibitor of nuclear factor kappa B kinase regulatory subunit gamma): Hypohidrotic ectodermal dysplasia with immunodeficiency (ORPHA:98813, occasional)
- IKZF2 (IKAROS family zinc finger 2): ICHAD syndrome (OMIM:621234, 1/1); immunodysregulation with variable immunodeficiency and autoimmunity (OMIM:621233, 3/3)
- IL17RA (interleukin 17 receptor A): immunodeficiency 51 (OMIM:613953, 5/22)
- IL21R (interleukin 21 receptor): cryptosporidiosis-chronic cholangitis-liver disease syndrome (OMIM:615207, 1/4)
- IRF2BP2 (interferon regulatory factor 2 binding protein 2): immunodeficiency, common variable, 14 (OMIM:617765, 3/3)
- IRF4 (interferon regulatory factor 4): immunodeficiency 131 (OMIM:621097, 2/6)
- ITPR3 (inositol 1,4,5-trisphosphate receptor type 3): immunodeficiency 133 (OMIM:621254, 2/2)
- IVNS1ABP (influenza virus NS1A binding protein): immunodeficiency 70 (OMIM:618969)
- LRBA (LPS responsive beige-like anchor protein): combined immunodeficiency due to LRBA deficiency (OMIM:614700, 1/5)
- MAGT1 (magnesium transporter 1): X-linked immunodeficiency with magnesium defect, Epstein-Barr virus infection and neoplasia (OMIM:300853, 3/3)
- MAU2 (MAU2 sister chromatid cohesion factor): Cornelia de Lange syndrome 7 (OMIM:621570, 1/1)
- MCIDAS (multiciliate differentiation and DNA synthesis associated cell cycle protein): ciliary dyskinesia, primary, 42 (OMIM:618695, 11/13)
- MDM4 (MDM4 regulator of p53): bone marrow failure syndrome 6 (OMIM:618849, 1/4)
- MGP (matrix Gla protein): Keutel syndrome (ORPHA:85202, frequent)
- NCF4 (neutrophil cytosolic factor 4): granulomatous disease, chronic, autosomal recessive, cytochrome b-positive, type 3 (OMIM:613960)
- NEK10 (NIMA related kinase 10): ciliary dyskinesia, primary, 44 (OMIM:618781, 8/9)
- NFKB1 (nuclear factor kappa B subunit 1): immunodeficiency, common variable, 12 (OMIM:616576, 3/20)
- NFKB2 (nuclear factor kappa B subunit 2): Deficiency in anterior pituitary function-variable immunodeficiency syndrome (ORPHA:293978, very frequent); immunodeficiency, common variable, 10 (OMIM:615577, 3/4)
- NFKBIA (NFKB inhibitor alpha): Hypohidrotic ectodermal dysplasia with immunodeficiency (ORPHA:98813, occasional)
- NME5 (NME/NM23 family member 5): ciliary dyskinesia, primary, 48, without situs inversus (OMIM:620032, 1/1)
- NME8 (NME/NM23 family member 8): primary ciliary dyskinesia 6 (OMIM:610852)
- ODAD1 (outer dynein arm docking complex subunit 1): primary ciliary dyskinesia 20 (OMIM:615067, 9/16)
- ODAD2 (outer dynein arm docking complex subunit 2): primary ciliary dyskinesia 23 (OMIM:615451, 7/12)
- PIK3CD (phosphatidylinositol-4,5-bisphosphate 3-kinase catalytic subunit delta): immunodeficiency 14b, autosomal recessive (OMIM:619281, 2/2)
- PRKCD (protein kinase C delta): autoimmune lymphoproliferative syndrome, type III caused by mutation in PRKCD (OMIM:615559, 1/1)
- PSMB8 (proteasome 20S subunit beta 8): proteasome-associated autoinflammatory syndrome 1 (OMIM:256040, 2/9)
- RAC2 (Rac family small GTPase 2): immunodeficiency 73b with defective neutrophil chemotaxis and lymphopenia (OMIM:618986)
- RNF168 (ring finger protein 168): RIDDLE syndrome (ORPHA:420741, frequent)
- RSPH1 (radial spoke head component 1): primary ciliary dyskinesia 24 (OMIM:615481, 10/12)
- RSPH4A (radial spoke head component 4A): primary ciliary dyskinesia 11 (OMIM:612649, 10/12)
- SASH3 (SAM and SH3 domain containing 3): immunodeficiency 102 (OMIM:301082, 3/4)
- SEC61A1 (SEC61 translocon subunit alpha 1): severe congenital neutropenia 11 (OMIM:620674, 1/1); immunodeficiency, common variable, 15 (OMIM:620670, 2/11)
- SH3KBP1 (SH3 domain containing kinase binding protein 1): immunodeficiency 61 (OMIM:300310, 2/2)
- SPAG1 (sperm associated antigen 1): primary ciliary dyskinesia 28 (OMIM:615505, 10/12)
- SPI1 (Spi-1 proto-oncogene): agammaglobulinemia 10, autosomal dominant (OMIM:619707, 6/6)
- SPINK5 (serine peptidase inhibitor Kazal type 5): Netherton syndrome (OMIM:256500, 1/1)
- STK36 (serine/threonine kinase 36): ciliary dyskinesia, primary, 46 (OMIM:619436, 1/1)
- STK4 (serine/threonine kinase 4): combined immunodeficiency due to STK4 deficiency (OMIM:614868, 3/7)
- STXBP2 (syntaxin binding protein 2): familial hemophagocytic lymphohistiocytosis 5 (OMIM:613101, 1/1)
- TBK1 (TANK binding kinase 1): autoinflammation with arthritis and vasculitis (OMIM:620880, 1/1)
- TBX1 (T-box transcription factor 1): DiGeorge syndrome (OMIM:188400, 9/78)
- TMCO1 (transmembrane and coiled-coil domains 1): craniofacial dysmorphism, skeletal anomalies, and impaired intellectual development 1 (OMIM:213980, 9/11)
- TNFRSF13B (TNF receptor superfamily member 13B): immunodeficiency, common variable, 2 (OMIM:240500, 5/5)
- TNFRSF13C (TNF receptor superfamily member 13C): immunodeficiency, common variable, 4 (OMIM:613494, 1/2); immunodeficiency, common variable, 2 (OMIM:240500, 5/5)
- TNFRSF9 (TNF receptor superfamily member 9): immunodeficiency 109 with lymphoproliferation (OMIM:620282, 1/2)
- TRAF3 (TNF receptor associated factor 3): immunodeficiency 132B (OMIM:621096, 1/1)
- UNC119 (unc-119 lipid binding chaperone): idiopathic CD4 lymphocytopenia (OMIM:615518, 2/3)
- USB1 (U6 snRNA biogenesis phosphodiesterase 1): poikiloderma with neutropenia (OMIM:604173, 4/6)
- WAS (WASP actin nucleation promoting factor): Wiskott-Aldrich syndrome (OMIM:301000, 33/155)
- ZMYND10 (zinc finger MYND-type containing 10): primary ciliary dyskinesia 22 (OMIM:615444, 22/35)
- ZNF341 (zinc finger protein 341): hyper-IgE recurrent infection syndrome 3, autosomal recessive (OMIM:618282, 2/11)
